Organism: Macaca mulatta
Source: Gene Ontology annotations
Aspect: molecular function
Evidence codes: IEA electronic annotation

Genes annotated directly: enables, IEA (6):
HR, KDM1A, KDM3A, KDM3B, KDM7A, PHF8

GO term: histone H3K9me/H3K9me2 demethylase activity
Catalysis of the removal of a methyl group from a di or a monomethyl-lysine residue at position 9 of the histone H3 protein. This is a dioxygenase reaction that is dependent on Fe(II) and 2-oxoglutarate.
Identifier: GO:0140683
Synonyms: histone H3-di/monomethyl-lysine-9 demethylase activity
Parent terms: is a 2-oxoglutarate-dependent dioxygenase activity; is a histone H3K9 demethylase activity
